# Charcot-Marie-Tooth disease axonal type 2U

Organism: Xenopus tropicalis
Source: Alliance of Genome Resources disease annotations
Evidence codes: IEA electronic annotation

A Charcot-Marie-Tooth disease type 2 that has material basis in heterozygous mutation in the MARS gene on chromosome 12q13.

Associated genes (1):
- mars1 (methionyl-tRNA synthetase 1): implicated via orthology, IEA based on MARS1 (Hsa), MES1 (Sce)

Identifier: DOID:0110173
Synonyms: autosomal dominant axonal Charcot-Marie-Tooth disease type 2U; autosomal dominant Charcot-Marie-Tooth disease type 2U; CHARCOT-MARIE-TOOTH NEUROPATHY, TYPE 2U; CMT2U
Parent terms: is a Charcot-Marie-Tooth disease type 2; is a autosomal dominant disease
